# trabecular layer of ventricle

Organism: Danio rerio
Source: ZFIN single-gene phenotypes, by affected structure or process
Aspect: zebrafish anatomy

Genes whose perturbation gives this phenotype (7):
- nr3c1 (nuclear receptor subfamily 3, group C, member 1 (glucocorticoid receptor)): (decreased object quality) nr3c1<ia30/ia30> ZDB-PUB-170701-5
- mstnb (myostatin b): (increased thickness) mstnb<bns5/bns5>; hsc4Tg ZDB-PUB-171204-46
- foxc1a (forkhead box C1a): (smooth) foxc1a<nju18/nju18>; f1Tg ZDB-PUB-211221-25
- bag3 (BAG cochaperone 3): (decreased mass density) bag3<xu083/xu083> ZDB-PUB-190908-3; (decreased mass density) bag3<xu083/xu083> ZDB-PUB-220429-14
- wwtr1 (WW domain containing transcription regulator 1): (lacks parts or has fewer parts of type cardiac muscle cell) wwtr1<bns35/bns35>; s883Tg ZDB-PUB-180519-2; (malformed) wwtr1<bns35/bns35>; s883Tg ZDB-PUB-180519-2
- washc5 (WASH complex subunit 5): (decreased mass density) washc5<zf3379/+> ZDB-PUB-200518-12
- snai1b (snail family zinc finger 1b): (has fewer parts of type cardiac muscle cell) snai1b<bns351/bns351>; bns193Tg ZDB-PUB-210622-50

Identifier: ZFA:0005060
Parent terms: is a anatomical entity; is a portion of tissue; part of trabecular layer; part of ventricular myocardium
